# Leukocyte, Bone marrow

Organism: Mus musculus
Source: CellMarker 2.0
Tissue: Bone marrow
Condition: normal

Marker genes (1):
- Ptprc (protein tyrosine phosphatase receptor type C): experiment (PMID 34324649)

Cell Ontology: CL:0000738
Papers: Immune cells surveil aberrantly sialylated O-glycans on megakaryocytes to regulate platelet count. Blood 2021 (PMID 34324649)
